Gene set: TG(20:1(11Z)/24:0/20:4(8Z,11Z,14Z,17Z))
Species: Homo sapiens
Database: Harmonizome dataset HMDB Metabolites of Enzymes
Link: http://www.hmdb.ca/metabolites/HMDB50428
Set type: metabolite
Association: protein-metabolite associations by manual literature curation
Measurement: association by literature curation

Genes (34):
- APOA1 (apolipoprotein A1)
- APOA4 (apolipoprotein A4)
- APOA5 (apolipoprotein A5)
- APOB (apolipoprotein B)
- APOC3 (apolipoprotein C3)
- APOE (apolipoprotein E)
- CD36 (CD36 molecule (CD36 blood group))
- CEL (carboxyl ester lipase)
- CES1 (carboxylesterase 1)
- CETP (cholesteryl ester transfer protein)
- CPT1A (carnitine palmitoyltransferase 1A)
- CPT1B (carnitine palmitoyltransferase 1B)
- CPT2 (carnitine palmitoyltransferase 2)
- DGAT1 (diacylglycerol O-acyltransferase 1)
- DGAT2 (diacylglycerol O-acyltransferase 2)
- LIPA (lipase A, lysosomal acid type)
- LIPC (lipase C, hepatic type)
- LIPE (lipase E, hormone sensitive type)
- LIPF (lipase F, gastric type)
- LIPG (lipase G, endothelial type)
- LPL (lipoprotein lipase)
- MGLL (monoglyceride lipase)
- MOGAT1 (monoacylglycerol O-acyltransferase 1)
- MOGAT2 (monoacylglycerol O-acyltransferase 2)
- MOGAT3 (monoacylglycerol O-acyltransferase 3)
- MTTP (microsomal triglyceride transfer protein)
- P4HB (prolyl 4-hydroxylase subunit beta)
- PLB1 (phospholipase B1)
- PNLIP (pancreatic lipase)
- PNLIPRP1 (pancreatic lipase related protein 1)
- PNLIPRP2 (pancreatic lipase related protein 2 (gene/pseudogene))
- PNPLA3 (patatin like domain 3, 1-acylglycerol-3-phosphate O-acyltransferase)
- PNPLA4 (patatin like domain 4, phospholipase and triacylglycerol lipase)
- SLC27A1 (solute carrier family 27 member 1)
